PHF20
Homo sapiens, miEAA, miRTarBase mature

microRNAs (17):
hsa-miR-10a-5p hsa-miR-10b-5p hsa-miR-1303 hsa-miR-193b-5p hsa-miR-197-3p hsa-miR-21-5p hsa-miR-3187-3p hsa-miR-3620-3p hsa-miR-411-5p hsa-miR-4435 hsa-miR-4701-5p hsa-miR-483-5p hsa-miR-548s hsa-miR-588 hsa-miR-6802-3p hsa-miR-6832-5p hsa-miR-6865-3p
